Set: TG(18:1(9Z)/22:1(13Z)/18:3(6Z,9Z,12Z))
Species: Homo sapiens
Database: Harmonizome dataset HMDB Metabolites of Enzymes
Link: http://www.hmdb.ca/metabolites/HMDB49967
Set type: metabolite
Association: protein-metabolite associations by manual literature curation
Measurement: association by literature curation

Genes (34):
- LIPG (lipase G, endothelial type)
- MGLL (monoglyceride lipase)
- LIPF (lipase F, gastric type)
- PNPLA3 (patatin like domain 3, 1-acylglycerol-3-phosphate O-acyltransferase)
- APOC3 (apolipoprotein C3)
- CES1 (carboxylesterase 1)
- P4HB (prolyl 4-hydroxylase subunit beta)
- MOGAT1 (monoacylglycerol O-acyltransferase 1)
- APOB (apolipoprotein B)
- APOE (apolipoprotein E)
- CETP (cholesteryl ester transfer protein)
- MOGAT2 (monoacylglycerol O-acyltransferase 2)
- LIPC (lipase C, hepatic type)
- CEL (carboxyl ester lipase)
- CPT1B (carnitine palmitoyltransferase 1B)
- DGAT2 (diacylglycerol O-acyltransferase 2)
- PNLIP (pancreatic lipase)
- LIPA (lipase A, lysosomal acid type)
- SLC27A1 (solute carrier family 27 member 1)
- CPT2 (carnitine palmitoyltransferase 2)
- CPT1A (carnitine palmitoyltransferase 1A)
- MTTP (microsomal triglyceride transfer protein)
- PNPLA4 (patatin like domain 4, phospholipase and triacylglycerol lipase)
- APOA5 (apolipoprotein A5)
- LIPE (lipase E, hormone sensitive type)
- PLB1 (phospholipase B1)
- APOA1 (apolipoprotein A1)
- DGAT1 (diacylglycerol O-acyltransferase 1)
- CD36 (CD36 molecule (CD36 blood group))
- APOA4 (apolipoprotein A4)
- LPL (lipoprotein lipase)
- MOGAT3 (monoacylglycerol O-acyltransferase 3)
- PNLIPRP2 (pancreatic lipase related protein 2 (gene/pseudogene))
- PNLIPRP1 (pancreatic lipase related protein 1)
